Organism: Homo sapiens
Source: miEAA, miRTarBase mature

microRNAs (11):
- hsa-miR-4668-3p
- hsa-miR-3613-5p
- hsa-let-7g-3p
- hsa-let-7c-3p
- hsa-miR-548c-3p
- hsa-miR-553
- hsa-miR-23a-3p
- hsa-miR-493-5p
- hsa-let-7a-2-3p
- hsa-miR-6823-5p
- hsa-miR-296-3p

microRNA set: MT2A
